Duchenne muscular dystrophy
Homo sapiens, Harmonizome dataset ClinVar Gene-Phenotype Associations

A muscular dystrophy that has_material_basis_in X-linked disease caused by mutations in the DMD gene found on the X chromosome. It is characterized by rapidly progressing muscle weakness and muscle atrophy initially involving the lower extremities and eventually affecting the whole body. It affects males whereas females can be carriers. The symptoms start before the age of six and may appear at infancy. (Human Disease Ontology, DOID_11723)

Link: http://www.omim.org/entry/310200
Set type: phenotype
Association: gene-phenotype associations by crowd-sourced curation
Measurement: genetic association by literature curation

Genes (1):
- DMD (dystrophin)
